Pseudomonas Aeruginosa Keratitis
Homo sapiens, Rat Genome Database disease ontology annotations

Pseudomonas aeruginosa infection of the cornea which sometime follows the wearing of contact lenses.

Identifier: DOID:9006966
Synonyms: PA keratitis; Pseudomonas keratitis
Parent terms: is a Bacterial Keratitis
Evidence codes: IEP expression pattern; ISO sequence orthology

Genes annotated directly (11):
- CEBPB (CCAAT enhancer binding protein beta): treatment, ISO PMID:23626014
- ICAM1 (intercellular adhesion molecule 1): ISO PMID:9916118
- IL10 (interleukin 10): treatment, ISO PMID:23878501
- IL18 (interleukin 18): ISO PMID:12023376
- IL1B (interleukin 1 beta): ISO PMID:11895986
- IL1RN (interleukin 1 receptor antagonist): ISO PMID:9423885 | treatment, ISO PMID:11895986
- IL6 (interleukin 6): ISO PMID:11349084
- MMP9 (matrix metallopeptidase 9): treatment, ISO PMID:16384971
- TLR2 (toll like receptor 2): IEP PMID:20012880
- TLR4 (toll like receptor 4): IEP PMID:20012880; ISO PMID:17065506
- TSLP (thymic stromal lymphopoietin): severity, ISO PMID:30128494
